microRNA set: NONMMUG031669
Species: Mus musculus
Database: miEAA, NPInter precursor

microRNAs (4):
mmu-mir-212 mmu-mir-132 mmu-mir-122 mmu-mir-455
